microRNA set: Ilvbl
Species: Mus musculus
Database: miEAA, miRTarBase mature

microRNAs (3):
- mmu-miR-3971
- mmu-miR-9-5p
- mmu-miR-877-5p
